# beta-catenin-ICAT complex

Organism: Canis lupus familiaris
Source: Gene Ontology annotations
Aspect: cellular component
Evidence codes: IEA electronic annotation

Transcription factor complex that inhibits binding of Tcf to beta-catenin while preserving interaction of catenin with cadherin thus inhibiting transcription mediated by beta-catenin-Tcf complex.

Genes annotated directly (1):
- CTNNB1 (catenin beta 1): part of, IEA

Identifier: GO:1990711
Synonyms: CTNNB1-CTNNBIP1 complex
Parent terms: is a RNA polymerase II transcription repressor complex
